Organism: Drosophila melanogaster
Source: FlyBase phenotype annotations (phenotypic class, or the anatomical structure affected)

Genes whose perturbation gives this phenotype (2):
- Jra (Jun-related antigen): Jra<IA109> PMID:22841498
- Src42A (Src oncogene at 42A): Src42A<26-1> PMID:15857910

Further genes annotated to more specific terms (2):
- mam (mastermind)
- sim (single-minded)

Phenotype: midline primordium
Region of the developing embryonic central nervous system that is derived from the mesectoderm and found at the midline (Kearney et al., 2004). The mesectodermal cells have undergone further cell division and differentiation and a metameric organization is now more apparent (Kearney et al., 2004).
Identifier: FBbt:00005528
Parent terms: is a developing embryonic structure; is a primordium; is a mesectodermal derivative; part of presumptive embryonic/larval nervous system
Child terms with annotated genes: midline glial primordium (1); midline neuronal primordium (1); somatic cell of midline primordium (1)
